protein ADP-ribosylation (GO:0006471)
Danio rerio, FishEnrichr library GO Biological Process 2018

Set type: genes annotated to a Gene Ontology biological process

Genes (10):
art4, si:ch211-51i16, tnksb, parp8, parp16, parp6b, LOC108182725, tnksa, parp3, si:ch211-145b13
